Gene list: clathrin adaptor complex
Species: Homo sapiens
Database: Harmonizome dataset GO Cellular Component Annotations 2025
Description: A membrane coat adaptor complex that links clathrin to a membrane. (Gene Ontology, GO_0030131)
Link: http://amigo.geneontology.org/amigo/term/GO:0030131
Set type: cellular component
Association: gene-cellular component associations from curated gene annotations
Measurement: association by literature curation

Genes (21):
AFTPH AP1B1 AP1G1 AP1G2 AP1M1 AP1M2 AP1S1 AP1S2 AP1S3 AP2A1 AP2A2 AP2B1 AP2M1 AP2S1 CLBA1 SGIP1 SLC18A3 STON1 STON2 SYNRG TBC1D5
